cell adhesion
Candida parapsilosis CDC317, Gene Ontology annotations

The attachment of a cell, either to another cell or to an underlying substrate such as the extracellular matrix, via cell adhesion molecules.

Identifier: GO:0007155
Parent terms: is a cellular process
Aspect: biological process
Evidence codes: IEA electronic annotation

Genes annotated directly: acts upstream of or within, IEA (6):
ALS7 ALS6 ALS11 ALS1 ALS3 PGA63
